# infertility, female

Organism: Homo sapiens
Source: Harmonizome dataset GAD Gene-Disease Associations
Set type: disease
Association: gene-disease associations curated from genetic association studies
Measurement: genetic association by data aggregation from genome-wide association and other genetic association studies

Genes (13):
- MTHFR (methylenetetrahydrofolate reductase)
- F2 (coagulation factor II, thrombin)
- F5 (coagulation factor V)
- SERPINE1 (serpin family E member 1)
- LIF (LIF interleukin 6 family cytokine)
- TP53 (tumor protein p53)
- FGB (fibrinogen beta chain)
- FSHR (follicle stimulating hormone receptor)
- TLR4 (toll like receptor 4)
- CYP19A1 (cytochrome P450 family 19 subfamily A member 1)
- PGR (progesterone receptor)
- ITGB3 (integrin subunit beta 3)
- F13A1 (coagulation factor XIII A chain)
